CGE_292, allen brain
Homo sapiens, Human Reference Atlas ASCT+B tables

Located in: cerebral cortex
Organ: allen brain
References: Siletti, Kimberly et al. 2022. "Transcriptomic diversity of cell types across the adult human brain." bioRxiv. https://doi.org/10.1101/2022.10.12.511898; https://doi.org/10.1101/2022.10.12.511898

Gene markers (4):
- CRH (corticotropin releasing hormone)
- NPR3 (natriuretic peptide receptor 3)
- PPP1R1C (protein phosphatase 1 regulatory inhibitor subunit 1C)
- RP11-197H3.1
